MAST2
Homo sapiens, miEAA, NPInter mature

microRNAs (4):
hsa-miR-4735-5p, hsa-miR-1298-5p, hsa-miR-18a-3p, hsa-miR-18b-5p
